GO term: betaine-homocysteine S-methyltransferase activity
Species: Xenopus laevis
Database: Gene Ontology annotations
Description: Catalysis of the reaction: L-homocysteine + glycine betaine = N,N-dimethylglycine + L-methionine.
Identifier: GO:0047150
Parent terms: is a S-methyltransferase activity
Aspect: molecular function
Evidence codes: IEA electronic annotation

Genes annotated directly (1):
- bhmt.L (betaine--homocysteine S-methyltransferase L homeolog): enables, IEA
